# Generalized Hyperreflexia

Organism: Homo sapiens
Source: Harmonizome dataset DisGeNET Gene-Phenotype Associations
Set type: phenotype
Association: gene-phenotype associations curated from genetic association studies
Measurement: genetic association by data aggregation from genome-wide association and other genetic association studies

Genes (12):
- ERCC3 (ERCC excision repair 3, TFIIH core complex helicase subunit)
- RNF113A (ring finger protein 113A)
- PSEN1 (presenilin 1)
- SLC2A1 (solute carrier family 2 member 1)
- ERCC2 (ERCC excision repair 2, TFIIH core complex helicase subunit)
- MPLKIP (M-phase specific PLK1 interacting protein)
- GTF2E2 (general transcription factor IIE subunit 2)
- SLC52A3 (solute carrier family 52 member 3)
- EEF2 (eukaryotic translation elongation factor 2)
- GTF2H5 (general transcription factor IIH subunit 5)
- SPG7 (SPG7 matrix AAA peptidase subunit, paraplegin)
- SPG11 (SPG11 vesicle trafficking associated, spatacsin)

Link: https://www.disgenet.org/browser/0/1/0/C4024949
